# Irregular epiphyses

Organism: Homo sapiens
Source: Enrichr library DisGeNET
Set type: genes associated with a disease
Resource: https://www.disgenet.org

Genes (12):
RNU4ATAC, TRAPPC2, CHST3, DYM, COL9A3, COMP, COL9A2, SLC26A2, COL9A1, NANS, MATN3, KIF22
